Organism: Homo sapiens
Source: DrugCentral

Targets (5):
- ABCG2 (ATP binding cassette subfamily G member 2 (JR blood group)): inhibitor; pIC50 5.38; transporter
- CYP2C9 (cytochrome P450 family 2 subfamily C member 9): inhibitor; pIC50 5.24; enzyme
- SLC22A12 (solute carrier family 22 member 12): inhibitor; mechanism of action; pIC50 7.43; transporter
- SLC22A6 (solute carrier family 22 member 6): inhibitor; pIC50 5.39; transporter
- SLC22A8 (solute carrier family 22 member 8): inhibitor; pIC50 5.88; transporter

Compound: dotinurad
